Organism: Homo sapiens
Source: Harmonizome dataset HuGE Navigator Gene-Phenotype Associations
Set type: phenotype
Association: gene-phenotype associations by automated GWAS curation
Measurement: genetic association by text-mining

Genes (32):
CCL5, CD14, CXCL8, HLA-A, HLA-B, HLA-DRA, HLA-DRB1, HLA-DRB3, HLA-DRB4, HLA-DRB5, ICAM1, IFNG, IFNL3, IL10, IL17A, IL4, IL4R, IL6, IL9, JUN, MBL2, NFKBIA, SELE, TLR1, TLR10,
TLR2, TLR3, TLR4, TLR6, TNF, VCAM1, VDR

Set: Bronchiolitis
A lung disease that is an inflammation of the bronchioles, the smallest air passages of the lungs. It is caused by viruses and bacteria. The disease has_symptom cough, has_symptom wheezing, has_symptom shortness of breath, has_symptom fever, has_symptom nasal flaring in infants and has_symptom bluish skin due to lack of oxygen. (Human Disease Ontology, DOID_2942)
